SPTB
Homo sapiens, miEAA, miRTarBase mature

microRNAs (2):
- hsa-miR-331-3p
- hsa-miR-335-5p
